Organism: Homo sapiens
Source: Harmonizome dataset PFOCR Pathway Figure Associations 2023
Set type: pathway

Genes (14):
LIMA1, DNAJC7, CRABP2, MTPN, NSF, SNCG, EZR, VIM, GSN, PRMT5, CALR, AHSG, PEBP1, PRDX1

Gene list: PMC3218055__F3
Proteomic Signatures of Human Oral Epithelial Cells in HIV-Infected Subjects (Pathway Figure Optical Character Recognition, )
Study: PMC3218055
Link: https://pfocr.wikipathways.org/figures/PMC3218055__F3.html
